# endophilin

Organism: Homo sapiens
Source: Harmonizome dataset GeneRIF Biological Term Annotations
Set type: biological term
Association: gene-biological term associations from literature-supported statements describing functions of genes
Measurement: association by literature curation

Genes (16):
- AMPH (amphiphysin)
- ATXN2 (ataxin 2)
- BAX (BCL2 associated X, apoptosis regulator)
- DNM1L (dynamin 1L)
- EGFR (epidermal growth factor receptor)
- ENAH (ENAH actin regulator)
- HTT (huntingtin)
- KSR1 (kinase suppressor of ras 1)
- LAMTOR2 (late endosomal/lysosomal adaptor, MAPK and MTOR activator 2)
- PLEC (plectin)
- PTK2 (protein tyrosine kinase 2)
- RAPH1 (Ras association (RalGDS/AF-6) and pleckstrin homology domains 1)
- SH3GL1 (SH3 domain containing GRB2 like 1, endophilin A2)
- SH3GL2 (SH3 domain containing GRB2 like 2, endophilin A1)
- SH3GLB1 (SH3 domain containing GRB2 like, endophilin B1)
- SH3GLB2 (SH3 domain containing GRB2 like, endophilin B2)
